TP53 (Homo sapiens): relations recorded in MSigDB transcription factor motif sets

TP53 controls expression of ABCA12; ABCC5; ABCD1; ACSL5; ADAMTS4; ADD3; ADGRB1; ADO; AEN; AHNAK; AIM2; AKAP6; AKT2; ANGPT2; ANKRD13B; ANKRD53; ANXA1; AP1G2; AP4S1; ARHGAP44; ARHGEF37; ARHGEF6; ARK2N; ARL14EP; ARRDC4.
TP53 controls expression of ASCL4; ASIC2; ASIC4; ATP6AP1; BATF2; BAZ2A; BCAM; BCL11A; BCL11B; BCOR; BIRC8; BLVRB; BMF; BMPR2; BRAF; BSCL2; BTK; C1QC; C6orf62; CA9; CACNA1A; CACNA1E; CACNB2; CACNG2; CALD1.
TP53 controls expression of CCP110; CD68; CDC73; CDKN1A [PMID 7664346, 7796420, 8242752, 8343963, 8943236, 8988173 and 78 more]; CDYL; CELF6; CFAP65; CHD5; CHRM1; CHUK; CIDEC; CITED1; CITED4; CIZ1; CLDN18; CLN5; CNOT4; CNR1; COPB1; CPNE1; CRAMP1; CRAT; CREBZF; CTNND2; CTRL.
TP53 controls expression of CXXC4; DAB2IP; DCAF7 [PMID 19946333]; DDIT3; DDR1 [PMID 27634759]; DENND2B; DGKA; DGKZ; DHX30; DLG2; DLX3; DLX5; DMD; DNAH6; DNAI1; DNAJB5; DNAJC7; DNALI1; DOCK9; DSCAML1; DSEL; DST; DTNA; DYRK1B; DYRK3.
TP53 controls expression of EDC4; EFHD1; EGFR [PMID 8887630, 17982676]; EI24 [PMID 16391388]; EIF4E [PMID 15016801]; EIF4G2; ELF4; ELK3; ENPP2; ENTR1; EP300; EPB41L1; ERBIN; ERO1B; ERRFI1; ESRRG; ETFB; ETV1; EYA2; FAM219A; FAM83H; FBRS; FGD4; FGF11; FGF20.
TP53 controls expression of FGF9; FHDC1; FILIP1; FLRT1; FOSL1; FOXG1; FUT11; GABRR2; GAD1; GADD45B [PMID 19946333]; GATA4; GCC1; GCNT2; GJB4; GNAI2; GNAQ; GNG3; GPD2; GPR174; GPX1 [PMID 15059885, 16140933, 17982676, 21042727]; GRIPAP1; GRK6; H3-3A; HAUS3; HCAR2.
TP53 controls expression of HEBP1; HIC1 [PMID 16301995]; HIP1R; HIPK1; HMG20B; HMGCS1 [PMID 26512780]; HMGN3; HNRNPA0; HOXA11; HOXA2; HOXA9; HOXB1; HOXB3; HOXC4; HOXD10; HS6ST3; HSD11B1; IFFO1; IL10; IL20; IL24; IL7R; ILVBL; ING1; ING3.
TP53 controls expression of INHBB; KBTBD8; KCTD5; KDM2A; KDM4C; KIF16B; KRT15; KTN1; LDB3; LINC00305; LINC01565; LMTK2; LPP; LRIT3; LRP1; LRRC2; LRRK1; LRRTM3; LRTM1; LTBP1; LUC7L3; LZTR1; LZTS2; MAF; MAGEL2.
TP53 controls expression of MAP1LC3A; MAP2K5; MAP3K13; MAP4 [PMID 19946333]; MARCHF1; MBD6; MBNL1; MBNL2; MDK; MDM2 [PMID 7651818, 8319905, 10837373, 12138177, 15546879, 16439685 and 12 more]; MECR; MEIS2; MEMO1; MICALL2; MINDY4; MIP; MITF; MLEC; MLLT6; MMP28; MON1A; MPZL2; MRC2; MSL2; MSTN.
TP53 controls expression of MTA2; MXI1; MYH1; MYH11; MYL3; MYOT; NACC1; NAPG; NCAM2; NDP; NDUFS2; NFE2L1; NIPBL; NKIRAS2; NKX2-3; NLGN2; NOL4; NRG1; NRXN3; NSD3; NTRK1; NTRK3; NUDCD1; NUP54; NUP93.
TP53 controls expression of NXPH1; NXPH4 [PMID 19363521]; OPA3; ORC4; OTX1; OTX2; PA2G4; PAK5; PGBD3; PHF8; PHKG1; PIDD1 [PMID 10973264]; PIK3R2; PIM1; PIP4P2; PITPNC1; PITX3; PKP3; PLA2G4E; PLCB1; PLCB3; PLEKHA6; PML [PMID 14992722]; POLR1G; POMZP3.
TP53 controls expression of PPIP5K1; PPL; PPM1D [PMID 15016801, 17982676, 22100608, 36634904]; PPM1J [PMID 16260627]; PPP1R12A; PPP2R5B; PRDM12; PRDM8; PRDX5; PREX2; PRKAG1; PRRX1; PSME2; PTAFR; PTCHD4; PTH1R; PTPA; PTPN22; PTPRG; PXK; PXN; RAB1B; RAB43; RAI1; RAP1B.
TP53 controls expression of RAP2B; RARA; RARB; RBM5; RCE1; RCOR1; REPIN1; RFTN2; RHOBTB1; RHOBTB2; RIN1; RNF144B [PMID 12853982]; RNF17; RNF31; RPS19; RPS27L [PMID 15016801, 16260627]; RPSA [PMID 19363521]; RTL3; RUSC1-AS1; S100PBP; SALL4; SBF2; SCN2A; SEMA6D; SEMA7A.
TP53 controls expression of SENP2; SH3BP1; SH3GLB2; SHISA6; SLC10A6; SLC12A6; SLC16A13; SLC1A3; SLC25A17; SLC36A2; SLC4A4; SLC6A9; SLC7A1 [PMID 19946333]; SLC7A9; SLCO3A1; SLITRK1; SLITRK4; SMARCA2; SMOX; SNIP1; SOAT1; SOX4; SOX5; SP8; SPATC1.
TP53 controls expression of SPTBN4; SREK1; SRSF5; SRSF6 [PMID 15016801]; STARD7; STARD8; STC1; STRN3; SUMO4; SYT13; SYT4; TAF5; TBC1D8; TBX2; TBX21; TBX5; TDRD3; TECTA; TFAM; TFDP2; TGFB3; TICAM1; TJP2; TLE4 [PMID 19946333]; TLX1.
TP53 controls expression of TMBIM1; TMC7; TMEFF1; TNFSF4; TRAF4; TRERF1; TRIM29; TRMT112; TSC22D1; TSHR; TSPAN1; TTN; UBL3; UPK3A; USP12; USP3; USP48; VAV3; VAX1; VCPKMT; WASF2; WBP1L; WDR82; WHRN; WWP1.
TP53 controls expression of ZBTB21 [PMID 19946333]; ZBTB9; ZEB2; ZHX2; ZMAT3 [PMID 17982676]; ZNF362; ZNF654.
TP53 has its expression controlled by AHR [PMID 15111621, 22044530, 31682781]; ELK1; FOXO4; HNF4A; LEF1; MAX [PMID 8494784]; MAZ; MSX1; MYC [PMID 8494784, 15034932, 24444383]; NR2F2; PAX4; PITX2; PPARA; REL; RELA [PMID 31682781]; SOX5; SP1; ZIC2.